Organism: Homo sapiens
Source: Enrichr library ARCHS4 IDG Coexp
Set type: genes whose expression correlates most with the named gene across public RNA-seq samples
Resource: http://amp.pharm.mssm.edu/archs4

Genes (299):
ABAT, ABI2, ADAM22, ADCY1, ADCY2, ADD2, ADGRB3, ADGRL2, ADGRV1, AFF2, AGAP1, AGPAT4, AJAP1, AKAP11, AKAP6, AKT3, ANK2, ANK3, ANKS1B, APBA1, APBA2, APC, APC2, APLP1, ARHGAP21,
ARHGEF9, ARNT2, ASTN1, ASXL3, ATCAY, ATP1B2, ATP9A, ATRNL1, AUTS2, B3GAT1, BMPR2, BRSK2, BSN, C14orf132, CACNA1E, CACNA2D1, CACNB4, CADM2, CADM3, CADM4, CALM1, CAMSAP2, CAMTA1, CCDC88A, CDH2,
CDH8, CDK5R1, CDKL5, CDR1, CELF3, CEP170, CHL1, CLASP2, CLIP3, CLVS2, CNKSR2, CNR1, CNTFR, CNTN1, CORO2B, CRMP1, CSRNP3, CTNNA2, CTNND2, DCLK1, DCLK2, DGKI, DLG2, DLGAP1, DNAJC6,
DNER, DOCK3, DPP10, DPYSL2, DPYSL3, DPYSL5, DTNA, DYNC1I2, ELAVL2, ELAVL3, ELAVL4, ELMOD1, ENC1, EPHB1, EXOC6B, FAM131B, FAM168A, FAT3, FEZ1, FMN2, FMNL2, FNBP1L, FRRS1L, FUT9, FZD10,
FZD3, GABBR1, GABRA4, GABRB3, GABRG1, GDAP1L1, GLRA2, GNAL, GNAO1, GNG2, GPM6B, GPR173, GRIA1, GRIA2, GRIN2A, GRIN2B, GRM5, GRM7, GSTA4, GUCY1A2, HPCAL4, ILDR2, INA, INPP5F, ITSN1,
JPH4, KALRN, KBTBD11, KCNA2, KCND2, KCNH1, KCNQ2, KCNQ3, KCTD16, KIAA0408, KIAA1549, KIAA1549L, KIDINS220, KIF1A, KIF1B, KIF21A, KIF3A, KIF3C, KIF5A, KIF5C, KLC1, LONRF2, LRP1B, LRRC49, LRRC7,
LSAMP, MAGED4B, MAGI2, MAP1A, MAP1B, MAP2, MAP6, MAPK10, MAPT, MARCKSL1, MARK1, MLLT11, MPPED1, MSANTD3-TMEFF1, MYEF2, MYO5A, MYT1L, NAP1L5, NAPB, NBEA, NCAM1, NCAN, NDFIP1, NDRG4, NEFL,
NELL1, NELL2, NFASC, NLGN3, NMNAT2, NOVA1, NPAS3, NR2F1, NRCAM, NREP, NRG3, NRXN1, NRXN2, NSG2, NTM, NTRK2, NTRK3, NUDT3, NYAP1, OPCML, PAFAH1B1, PAK3, PBX1, PCDH10, PCDH9,
PCLO, PGAP1, PGM2L1, PIANP, PJA2, PKIA, PLCB1, PLPPR5, PLXNA4, PNMA2, POU3F2, POU3F3, PPFIA2, PPP2R2B, PRRT2, PSD2, PSD3, PTPRO, PTPRS, QKI, RAB3C, RAB6B, RAP2A, RBFOX1, RBFOX2,
RFX3, RGMA, RIMS3, ROBO1, ROBO2, RP3-403A15.5, RTN1, RTN3, RUFY3, SCD5, SCN1A, SCN2A, SCN3A, SCN3B, SCN8A, SEPTIN3, SERINC1, SEZ6L, SGIP1, SHC3, SLAIN1, SLC1A2, SLC22A17, SLIT1, SLITRK1,
SLITRK3, SNAP91, SPARCL1, SPTAN1, SRGAP3, ST8SIA2, STMN1, STMN4, STOX2, STXBP1, STXBP5L, SV2A, SYT1, SYT11, SYT14, SYT16, TAF7L, TCAF1, TCEAL7, TENM3, TENM4, TMEFF1, TMEM178B, TMEM35A, TMOD2,
TMPRSS5, TNIK, TNKS, TRIM2, TRIM67, TRIM9, TTC3, TTLL7, TUB, TUBA1A, TUBB2A, TUBB2B, VANGL2, WASF3, WDR17, XKR4, ZC2HC1A, ZEB2, ZNF532, ZNF559, ZNF608, ZNF704, ZNF91, ZSWIM6

Gene list: ADGRL3 IDG GPCR ARCHS4 coexpression
